Hydroxymethylglutaryl-CoA synthase 1 (HMGCS1)
Therapeutic Target Database, literature-reported target

Gene: HMGCS1
Synonyms: Hydroxymethylglutaryl-CoA synthase, cytoplasmic; HMGCS; HMG-CoA synthase; 3-hydroxy-3-methylglutaryl coenzyme A synthase 1
EC number: EC 2.3.3.10
Function: This enzyme condenses acetyl-CoA with acetoacetyl-CoA to form HMG-CoA, which is the substrate for HMG-CoA reductase.

Drugs by highest clinical status
Investigative: (S)-3-hydroxy-3-methylglutaryl-CoA (inhibitor); L-659,699 (inhibitor)
